regulation of keratinocyte differentiation
Xenopus tropicalis, Gene Ontology annotations

Any process that modulates the frequency, rate or extent of keratinocyte differentiation.

Identifier: GO:0045616
Parent terms: is a regulation of epidermal cell differentiation
Regulates: regulates keratinocyte differentiation
Child terms with annotated genes: negative regulation of keratinocyte differentiation (1)
Aspect: biological process
Evidence codes: IBA biological aspect of ancestor; IEA electronic annotation

Genes annotated directly (4):
- errfi1 (ERBB receptor feedback inhibitor 1): involved in, IBA
- ovol2 (ovo like zinc finger 2): acts upstream of or within, IEA
- ovol3 (ovo-like zinc finger 3): acts upstream of or within, IEA
- tnk2 (tyrosine kinase, non-receptor, 2): involved in, IBA

Further genes annotated to more specific terms (1):
- extl3 (exostosin like glycosyltransferase 3)
